Gene set: GOBP_VIRAL_LIFE_CYCLE
Species: Mus musculus
Database: MSigDB 2026.2.Mm, GO biological process
Description: viral life cycle
Exact source: GO:0019058

Members (250):
Ace2, Acp2, Adar, Adarb1, Agtr1a, Agtr1b, Aicda, Apobec3, Apoe, Ark2n, Arl8b, Atg16l1, Atg16l2, Atg5, Atg7, AU040320, Avp, Avpr1b, Axl, Banf1, BC051665, Bcl2, Bicd1, Bsg, Bst2,
Cav1, Cav2, Ccl5, Ccl8, Ccnk, Cd209a, Cd209b, Cd209c, Cd209d, Cd209e, Cd300ld, Cd300lf, Cd4, Cd55, Cd55b, Cd74, Cd81, Ch25h, Chmp1a, Chmp1b, Chmp2a, Chmp2b, Chmp3, Chmp4c, Chmp5,
Chmp6, Chmp7, Cldn1, Cldn6, Cldn9, Clec4g, Clec5a, Cnot7, Cr2, Csnk2b, Cts3, Cts8, Ctsb, Ctsj, Ctsm, Dag1, Ddb1, Ddx3x, Ddx5, Ddx56, Ddx6, Dicer1, Dpp4, Eif2ak2, Eif2ak4,
Eps15, Fam111a, Fbxl2, Fkbp6, Fmr1, Furin, Gas6, Gbp5, Gbp7, Gm11772, Gpr15, Grk2, Hacd3, Havcr1, Hmga2, Hmgb1, Hs3st5, Hsp90ab1, Hyal2, Icam1, Ifi207, Ifih1, Ifitm1, Ifitm2, Ifitm3,
Ifitm6, Ifitm7, Ifnb1, Ifnl3, Ift80, Ilf3, Inpp5k, Insr, Isg15, Isg20, Itgav, Itgb3, Jpt2, Kpna2, Kpna6, Lamp3, Larp1, Lgals1, Lrp1, Lrp4, Lrrc15, Lrsam1, Ltf, Mavs, Mir24-1,
Mir24-2, Mir378a, Mir93, Mvb12a, Mvb12b, Myh10, Myh9, N4bp1, Naip5, Nectin1, Nectin2, Nectin3, Nectin4, Nedd4, Notch1, Npc1, Nr5a2, Nrp1, Oas1a, Oas1c, Oas1d, Oas1e, Oas1f, Oas1h, Oas2,
Oas3, Oasl1, Oasl2, P4hb, Pcbp1, Pcbp2, Pcsk5, Pcx, Pdcd6ip, Pde12, Phb1, Pikfyve, Pkn2, Plscr1, Plscr1l1, Plscr2, Ppia, Ppid, Ppie, Ppih, Ppp1r15a, Prkn, Prox1, Pvr, Rab1a,
Rab1b, Rab43, Rab7, Rad23a, Rnasek, Rnasel, Rsad2, Setdb1, Shfl, Siglec1, Siva1, Slamf1, Slc20a2, Slc38a8, Slc3a2, Slc7a1, Slpi, Smarcb1, Smc5, Smc6, Smpd1, Spcs1, Spint1, Srpk1, Srpk2,
Stau1, Tarbp2, Tbc1d20, Timd2, Timd5, Timd6, Tmem39a, Tmem41b, Tmprss11a, Tmprss11d, Tmprss11e, Tmprss2, Tmprss4, Tnf, Top2a, Top2b, Tpcn1, Tpcn2, Trim11, Trim15, Trim25, Trim28, Trim31, Trim38, Trim6,
Trim62, Tsg101, Tyro3, Usp6nl, Uvrag, Vamp8, Vapa, Vapb, Vcp, Vldlr, Vps16, Vps18, Vps37b, Vps37c, Vps4a, Vps4b, Xpr1, Zc3h12a, Zc3hav1, Zdhhc20, Zdhhc9, Zfp639, Zfp809, Znfx1, Znrd2
